Gene set: CEFIXIME ANHYDROUS
Species: Homo sapiens
Database: Harmonizome dataset DGIdb Drug Targets 2026
Link: https://dgidb.org/results?searchType=drug&searchTerms=CEFIXIME ANHYDROUS
Set type: drug
Association: protein-drug associations by data aggregation and curation
Measurement: association by data aggregation

Genes (11):
- PLCG1 (phospholipase C gamma 1)
- SIRT5 (sirtuin 5)
- SUMO1 (small ubiquitin like modifier 1)
- APAF1 (apoptotic peptidase activating factor 1)
- TDP1 (tyrosyl-DNA phosphodiesterase 1)
- GLS (glutaminase)
- POLH (DNA polymerase eta)
- APEX1 (apurinic/apyrimidinic endodeoxyribonuclease 1)
- POLI (DNA polymerase iota)
- POLK (DNA polymerase kappa)
- KDM4A (lysine demethylase 4A)
